# G protein-coupled receptor homodimeric complex

Organism: Bos taurus
Source: Gene Ontology annotations
Aspect: cellular component
Evidence codes: IEA electronic annotation

A protein complex that contains two G protein-coupled receptors (GPCRs) of the same subtype. Formation of a GPCR homodimer may be important for the transport of newly formed receptors to the cell surface, and the function of the receptor.

Genes annotated directly (1):
- GRM1 (glutamate metabotropic receptor 1): part of, IEA

Identifier: GO:0038038
Synonyms: G-protein coupled receptor homodimer; G-protein coupled receptor homodimeric complex; GPCR homodimer
Parent terms: is a G protein-coupled receptor dimeric complex
